# FADS3

Organism: Homo sapiens
Source: miEAA, NPInter mature

microRNAs (4):
hsa-miR-10b-3p, hsa-miR-665, hsa-miR-212-3p, hsa-miR-10a-3p
